slc6a14
Homo sapiens, Harmonizome dataset GeneRIF Biological Term Annotations

solute carrier family 6 (amino acid transporter), member 14. This gene encodes a member of the solute carrier family 6. Members of this family are sodium and chloride dependent neurotransmitter transporters. The encoded protein transports both neutral and cationic amino acids. This protein may also function as a beta-alanine carrier. Mutations in this gene may be associated with X-linked obesity. A pseudogene of this gene is found on chromosome X.[provided by RefSeq, May 2010] (NCBI Entrez Gene Database, 11254)

Set type: biological term
Association: gene-biological term associations from literature-supported statements describing functions of genes
Measurement: association by literature curation

Genes (5):
PI3, DUOXA2, SLC6A14, ALDOB, MST1
